response to amino acid starvation
Drosophila melanogaster, Gene Ontology annotations

Any process that results in a change in state or activity of a cell or an organism (in terms of movement, secretion, enzyme production, gene expression, etc.) as a result of deprivation of amino acids.

Identifier: GO:1990928
Parent terms: is a response to starvation
Child terms with annotated genes: cellular response to amino acid starvation (19)
Aspect: biological process
Evidence codes: IDA direct assay; IEP expression pattern

Genes annotated directly (3):
- Ilp2 (Insulin-like peptide 2): involved in, IEP PMID:25882208
- Sec16 (Secretory 16): involved in, IDA PMID:28746877
- rin (rasputin): involved in, IDA PMID:28746877

Further genes annotated to more specific terms (18):
Iml1, Nup44A, mio, Gcn2, Nprl3, RagC-D, Rel, foxo, Erk7, Sec13, CG11596, Wdr24, egr, Vps15, Wdr59, Nprl2, Sesn, l(3)80Fj
